Inh L3-5 Pvalb Isg20 (id:310)
Homo sapiens, Enrichr library HuBMAP ASCT plus B augmented w RNAseq Coexpression

Set type: marker genes of a cell type
Resource: https://hubmapconsortium.github.io/ccf-asct-reporter/

Genes (97):
- ACTL6B (actin like 6B)
- ADARB2 (adenosine deaminase RNA specific B2 (inactive))
- AGBL4 (AGBL carboxypeptidase 4)
- AMER2 (APC membrane recruitment protein 2)
- AMER3 (APC membrane recruitment protein 3)
- ANKS1B (ankyrin repeat and sterile alpha motif domain containing 1B)
- AP3B2 (adaptor related protein complex 3 subunit beta 2)
- ATCAY (ATCAY kinesin light chain interacting caytaxin)
- C12orf76 (chromosome 12 open reading frame 76)
- C2orf80 (chromosome 2 open reading frame 80)
- CACNA1A (calcium voltage-gated channel subunit alpha1 A)
- CACNG2 (calcium voltage-gated channel auxiliary subunit gamma 2)
- CDH7 (cadherin 7)
- CELF4 (CUGBP Elav-like family member 4)
- CLVS1 (clavesin 1)
- CNTN2 (contactin 2)
- CNTNAP5 (contactin associated protein family member 5)
- CRB1 (crumbs cell polarity complex component 1)
- CSMD3 (CUB and Sushi multiple domains 3)
- CTNNA2 (catenin alpha 2)
- DCX (doublecortin)
- DDX25 (DEAD-box helicase 25)
- DGKB (diacylglycerol kinase beta)
- DIRAS2 (DIRAS family GTPase 2)
- DISP2 (dispatched RND transporter family member 2)
- DPP6 (dipeptidyl peptidase like 6)
- ELAVL3 (ELAV like RNA binding protein 3)
- ELAVL4 (ELAV like RNA binding protein 4)
- FAM135B (family with sequence similarity 135 member B)
- FGF13 (fibroblast growth factor 13)
- FRRS1L (ferric chelate reductase 1 like)
- FUT9 (fucosyltransferase 9)
- GABRA1 (gamma-aminobutyric acid type A receptor subunit alpha1)
- GABRG3 (gamma-aminobutyric acid type A receptor subunit gamma3)
- GPR12 (G protein-coupled receptor 12)
- GRIA2 (glutamate ionotropic receptor AMPA type subunit 2)
- GRM3 (glutamate metabotropic receptor 3)
- GRM7 (glutamate metabotropic receptor 7)
- HCN1 (hyperpolarization activated cyclic nucleotide gated potassium channel 1)
- HTR5A (5-hydroxytryptamine receptor 5A)
- KCNB1 (potassium voltage-gated channel subfamily B member 1)
- KCNC2 (potassium voltage-gated channel subfamily C member 2)
- KCNJ6 (potassium inwardly rectifying channel subfamily J member 6)
- KCNJ9 (potassium inwardly rectifying channel subfamily J member 9)
- LGI1 (leucine rich glioma inactivated 1)
- LIX1 (limb and CNS expressed 1)
- LOC105377862 (uncharacterized LOC105377862)
- LRRTM4 (leucine rich repeat transmembrane neuronal 4)
- MCF2L2 (MCF.2 cell line derived transforming sequence-like 2)
- MGAT4C (MGAT4 family member C)
- MOBP (myelin associated oligodendrocyte basic protein)
- MYT1L (myelin transcription factor 1 like)
- NAPB (NSF attachment protein beta)
- NRXN1 (neurexin 1)
- OLFM3 (olfactomedin 3)
- PAK5 (p21 (RAC1) activated kinase 5)
- PCDHA4 (protocadherin alpha 4)
- PRMT8 (protein arginine methyltransferase 8)
- PTCHD1 (patched domain containing 1)
- RAB3C (RAB3C, member RAS oncogene family)
- RBFOX3 (RNA binding fox-1 homolog 3)
- RPH3A (rabphilin 3A)
- SCG3 (secretogranin III)
- SCN1A (sodium voltage-gated channel alpha subunit 1)
- SCN2B (sodium voltage-gated channel beta subunit 2)
- SCN3B (sodium voltage-gated channel beta subunit 3)
- SEZ6 (seizure related 6 homolog)
- SLC1A2 (solute carrier family 1 member 2)
- SLC24A2 (solute carrier family 24 member 2)
- SLC4A8 (solute carrier family 4 member 8)
- SLC7A14 (solute carrier family 7 member 14)
- SNTG1 (syntrophin gamma 1)
- SRGAP3 (SLIT-ROBO Rho GTPase activating protein 3)
- SRRM4 (serine/arginine repetitive matrix 4)
- SSTR2 (somatostatin receptor 2)
- ST18 (ST18 C2H2C-type zinc finger transcription factor)
- ST8SIA1 (ST8 alpha-N-acetyl-neuraminide alpha-2,8-sialyltransferase 1)
- ST8SIA3 (ST8 alpha-N-acetyl-neuraminide alpha-2,8-sialyltransferase 3)
- STMN4 (stathmin 4)
- SV2B (synaptic vesicle glycoprotein 2B)
- SV2C (synaptic vesicle glycoprotein 2C)
- SVOP (SV2 related protein)
- SYP (synaptophysin)
- SYT4 (synaptotagmin 4)
- SYT5 (synaptotagmin 5)
- TMEM130 (transmembrane protein 130)
- TMEM196 (transmembrane protein 196)
- TNR (tenascin R)
- UNC13C (unc-13 homolog C)
- UNC79 (unc-79 subunit of NALCN channel complex)
- UNC80 (unc-80 subunit of NALCN channel complex)
- VSTM2A (V-set and transmembrane domain containing 2A)
- VWC2 (von Willebrand factor C domain containing 2)
- XKR4 (XK related 4)
- ZBTB8B (zinc finger and BTB domain containing 8B)
- ZNF382 (zinc finger protein 382)
- ZNF713 (zinc finger protein 713)
